Disease: neuropathy with hearing impairment
Species: Homo sapiens
Database: GenCC gene-disease validity submissions
Identifier: MONDO:0015351

Genes (1):
- GJB3 (gap junction protein beta 3): supportive (autosomal dominant, Orphanet) PMID:11309368
